Organism: Homo sapiens
Source: Enrichr library TISSUES Experimental 2025
Set type: genes or proteins expressed in a tissue or cell type
Resource: https://tissues.jensenlab.org/Search

Genes (70):
ACTG1 APP ATP1A2 CA3 CALHM1 CALM2 CCDC39 CCN2 COCH COL11A1 COL1A1 COL1A2 COL2A1 COL3A1 COL9A1 COL9A2 COL9A3 CXXC1 EEF1A1 EIF1 EIF4G2 FTH1 GLYATL1 GNAS HBG2
HNRNPA1 HNRNPA2B1 IBSP IL1RAPL1 KCTD12 LAMB1 LIN28B LY6G5B MARCKS MON2 NACA NR2F2 NREP OGN OTOR PABPC1 PLP1 POTEF PTN PXMP2 RAB6B RNASE9 RNF150 RPL19 RPL23A
RPL32 RPL35A RPL37A RPL6 RPL7 RPL7A RPLP2 RPS11 RPS20 RPS23 RPS4X RUNX2 S100B SPARC SPTBN1 TIMP3 TMSB15B TMSB4X TPT1 VIM

Gene set: EAR
